# Absent Optic Vesicle MP:0006294

Organism: Mus musculus
Source: Enrichr library MGI Mammalian Phenotype Level 4 2024
Set type: genes associated with a phenotype
Resource: http://www.informatics.jax.org/

Genes (9):
Dkk1, Elp1, Folr1, Hacd2, Otx2, Rax, Ptch1, Six3, Tcof1
